ABC GT GCB LC
Homo sapiens, SignatureDB (Staudt laboratory)

Genes (15):
BLNK, BMF, CCDC50, CCND2, ENTPD1, ETV6, FOXP1, FUT8, IGHM, IL16, IRF4, PIM1, PTPN1, SH3BP5, TBC1D27P
